Organism: Homo sapiens
Source: UniBind robust binding sites (part 8 of 14)
Method: ChIP-seq peaks with a well-placed motif match, within 1000 bases of a transcription start site; from most of the collection's experiments

Genes with a site, most supported first, continued:
LIMK1, ADAM22, NAT16, LNCPRESS1, FAM131B, ENSG00000276538, AC099552.5, TCEA1, PENK, PENK-AS1, ENSG00000286113, ENSG00000253777, ENSG00000253666, EBAG9, EBAG9UORF, SAMD12, VPS28, PLIN2, AL512625.2, ENSG00000184523, PRUNE2, ZNF169, NR4A3, TEX10, ENSG00000224988,
NACC2, ENSG00000231566, CDK16, FTSJ1, SLC35A2, PPP1R3F, IL13RA1, ZNF280C, MFN2, AL096840.2, ENSG00000235084, KIF17, ENSG00000229162, AUNIP, AL033528.2, ENSG00000224311, WASF2, SERINC2, AL031602.2, ZNF362, SPATA1, GNG5, GBP1, EXTL2, OLFM3,
ENSG00000237415, RSBN1, NRAS, NOTCH2, ENSG00000226067, DCST1-AS1, MTX1, GLMP, BCAN-AS2, CREG1, TIMM17A, ENSG00000228288, AC098934.4, NEK2, LOC101927143, RNA5S17, PFKP-DT, ENSG00000235763, PTPN20, AC068898.1, TMEM273, EIF4EBP2, GNAI2P2, FRA10AC1, ENTPD1,
LOC112268065, ENSG00000231188, AS3MT, HABP2, ACADSB, BUB3, AL731769.2, CHID1, ARFIP2, TIMM10B, ENSG00000283977, ABCC8, ENSG00000287898, SAA2, ELP4, IMMP1L, SLC1A2-AS1, MRPL16, SLC15A3, ENSG00000254454, INTS5, LBHD1, UQCC3, TEX54, FGF4,
NUMA1-AS1, AP003717.4, RNF169, WNT11, CLNS1A, LOC124902723, TMEM126A, POU2AF1, PAFAH1B2, ENSG00000254678, TRPC6P5, OR10D3, TIRAP, CD9, USP5, AC092745.4, AC008115.1, LINC02406, NFE2, NACA, TMTC3, CEP290, RNU4-24P, MVK, MMAB,
TRIAP1, GATC, ACADS, SBNO1, MIR8072, ENSG00000279283, PSPC1, ENSG00000279065, LINC00540, RGCC, ENSG00000275559, SUGT1, SUGT1-DT, PRPF39, PRPF39-DT, RPL31P4, GPHB5, GARIN2, YLPM1, VASH1, ENSG00000258569, AL512791.1, ENSG00000278342, AL512356.5, ENSG00000248334,
GOLGA8M, EIF2AK4, CCDC32, MYO5C, AC084781.1, RN7SL853P, CYP1A2, ENSG00000290666, LYSMD4, WASH3P, WASIR2, HAGHL, MSLN, TRAF7, SNHG19, VASN, KATNIP, GTF3C1, ENSG00000261416, RUSF1, RUSF1-DT, SHCBP1, PHKB, AC106742.1, RSPRY1,
KATNB1, PSKH1, MIR6773, UTP4, DERPC, DDX19A-DT, AC130467.1, TUBB8P7, ENSG00000290739, SHMT1, ENSG00000265168, UNC45B, ARL5C, KRTAP4-4, AC019349.1, CCDC43, ENSG00000279879, HOXB4, TOB1-AS1, ENSG00000237854, LOC124904048, ENSG00000291214, NAT9, SLC38A12, ENSG00000263585,
PIEZO2, AFG3L2, AP005131.2, ENSG00000263862, COSMOC, LSM7, ZNF57, MPND, CACNA1A, ENSG00000167459, NR2F6, ENSG00000269019, C19orf12, ENSG00000289030, CCNE1, PEPD, ZNF461, SIPA1L3, RNU6-611P, BICRA-AS2, AC011450.1, ALDH16A1, AP2A1, LILRB3, LENG8,
COX6B2, AC006116.9, ZNF542P, ZNF583, WDR43, ARHGAP25, SMYD5, IGKJ5, AMANZI, DARS1-AS1, PLEKHM3, CSNK2A1, LINC00654, PAK5, LOC100286962, SMIM26, ENSG00000284776, TM9SF4, ACSS2, FDPSP6, CFAP298, CFAP298-TCP10L, U2AF1, ENSG00000286549, ENSG00000289511,
IGLV3-12, MN1, RFPL3, ENSG00000289873, MYH9, ENSG00000100101, NOL12, DMC1, PMM1, TRMU, GALNT15, DPH3, OXNAD1, LRRC3B, ENSG00000225386, ZNF619, UBA3, TOMM70, DUBR, BBX, ENSG00000242531, PARP9, DTX3L, AC097103.1, PLSCR2,
SNORD2, UBXN7-AS1, ASPNAT, AC093746.1, ENSG00000287534, SNCA-AS1, CENPE, ELOVL6, ENSG00000250344, FBXO8, CEP44, TERT, RNU6-374P, ENSG00000269961, CENPH, ENSG00000280187, CARTPT, RPS23, ENSG00000250362, AC091917.3, ENSG00000272139, ENSG00000279691, MRPL22, CREBRF, CAP2,
ENSG00000234816, H2BC3, CYP21A1P, ENSG00000288747, HMGCLL1, RIMS1, RWDD2A, SEC63, ENSG00000272476, MCM9, AL137009.1, MAN1A1, AL078600.1, LOC112267969, PHF14, ENSG00000227014, AVL9, MRPS17, PMS2P7, STAG3L3, BUD23, DNAJC30, PON2, DLD, SAMTOR,
NDUFA5, LOC101928782, AGK, AGK-DT, AC006019.2, ENSG00000253853, ENSG00000260093, LOC124900256, CCDC25, THAP1, ENSG00000286837, ENSG00000274310, RBM12B, RBM12B-DT, RBM12B-AS1, ENSG00000261437, INTS8, SDC2, ST3GAL1, NAPRT, ENSG00000279605, ZNG1A, SLC1A1, CNTLN, POLR1E,
SMC5, ENSG00000268364, RORB, ENSG00000225194, FKTN, FKTN-AS1, ZNF483, HDHD3, PQBP1, TIMM17B, MIR223, XKRX, ENSG00000228275, SAGE1, HTATSF1, LAGE3, PRAMEF31P, RCAN3, SYF2, AL031432.4, LIN28A, EIF3I, TMEM234, MOB3C, COA7,
HENMT1, AL160171.1, TBX15, LOC105378933, AL139420.2, ENSG00000281741, ANKRD35, RNU2-17P, PI4KB, AL391069.3, PSMB4, IQGAP3, NPHS2, RNU5F-2P, ENSG00000236278, PPP1R12B, ENSG00000288925, TRAF3IP3, SNAP47, PGBD5, ENSG00000289377, ENSG00000258082, SNORA14B, TOMM20, GNG4,
ENSG00000238224, ZNF672, FAM238C, RASSF4, TMEM72-AS1, AL353801.3, RTKN2, SUPV3L1, ENSG00000226701, AC010997.5, ENSG00000166272, TIAL1, CPXM2, ADGRA1, DCHS1, RPS13, UEVLD, CSRP3, ENSG00000255370, MIR1908, PLAAT5, CATSPERH, XNDC1N, UCP2, INTS4,
GPR83, ENSG00000204403, C11orf87, SCN4B, RACGAP1, PRR13, ENSG00000257379, OS9, NUP107, LOC100507250, PTPRB, AC079949.1, AC079949.2, AC079949.5, ENSG00000279388, MORF4L1P4, RASA3, PNP, ENSG00000289531, PTGER2, TRMT5, SLC38A6, ENSG00000259033, MIDEAS-AS1, ZNF410,
SERPINA5, ENSG00000258982, RPL23AP11, MIR203A, MIR203B, IGHV3-16, ENSG00000276141, ENSG00000290399, ACAN, GABARAPL3, MIR3175, MEF2A, CCDC78, ENSG00000279136, MIR662, LMF1-AS1, TMEM114, PSME3IP1, KARS1, ENSG00000267048, SLC16A13, ENSG00000280046, GUCY2D, ALDOC, MIR4724,
MIR4734, AC006449.6, GRB7, ENSG00000267595, HOXB9, BRIP1, CSH1, ENSG00000279880, AC116025.2, BAHCC1, ENSG00000262001, NAPG, GNAL, TTC39C, MOCOS, ENSG00000286583, AP3D1, OAZ1, ENSG00000273734, LINC01775, C3, UBL5, FBXW9, TRIR, MAP1S,
RAB3A, ENSG00000288942, ZNF790, ZNF546, ZNF230, ZNF230-DT, CEACAM16-AS1, POLR1G, CCDC61, SULT2B1, ZNF321P, YWHAQ, CRIM1, PPM1B, ENSG00000273106, ENSG00000285542, CHAC2, AC008268.1, ARID5A, CYP27C1, UGGT1, ENSG00000289982, MGAT5, ENSG00000287463, CACNB4,
LINC01806, CHPF, TMEM198, FARSB, SPHKAP, GPC1, DUSP15, MIMS2, NCAM2, KRTAP10-5, RSPH14, NIPSNAP1, KCNJ4, SBF1, AC034195.1, LMCD1, ENSG00000227110, CCDC13, MIR425, MIR191, C3orf62, RASSF1, DNASE1L3, ENSG00000184220, MRPL3,
LOC105374114, ENSG00000239641, ENSG00000260572, RFC4, RTP1, NKX1-1, STX18, STX18-AS1, RASL11B, ENSG00000198277, AC093591.2, LINC02377, MAML3, SCOC, ENSG00000196951, ENSG00000245112, ENSG00000250354, MSMO1, IRX1, ENSG00000251549, MIR4458HG, ENSG00000259786, PLCXD3, RIMOC1, POC5,
ADAMTS19, ENSG00000275646, PCDHAC2, AC010223.1, AC005618.2, PPP2R2B, AFAP1L1, SLC26A2, KCNMB1, KCNIP1-OT1, FBXW11, AC011333.1, C6orf136, RNF8, ME1, HDDC2, SLC2A12, PEX3, ADAT2, RGS17, AC073957.2, OR10AH1P, THSD7A, NUP42, MRPS24,
EGFR, ZNF713, ENSG00000249773, PSPH, GTF2IP4, SPDYE10, GTF2IRD1, SEMA3C, GRM3, SMURF1, LOC100128334, MIR592, SSMEM1, MTPN, LOC100128052, GSTK1, LOC101929269, HR, HRURF, KCTD9, TRIM35, AC022182.2, ENSG00000254273, RPL30, ENSG00000288752,
ZFP41, NRBP2, RPL8, MIR6850, AL354707.1, SEMA4D, ZNF510, RC3H2, RABGAP1, ENSG00000286718, ZBTB43, ZNF79, AK1, AK8, SPACA9, FAM9A, TCEANC, BX088723.1, FGD1, SPIN3, GPC3, ATAD3B, AL137798.2, ENSG00000261349, SNRNP40,
ZCCHC17, ENSG00000273637, KTI12, AL445685.1, ENSG00000285839, HS2ST1, DR1, ENSG00000223745, ENSG00000230718, NOTCH2NLR, RNVU1-3, MRPS21, UFC1, ENSG00000289141, RCSD1, AL031733.2, AL691482.3, RRP15, LOC124904544, MTR, AKT3, UPF2, SPAG6, MIR4678, ENSG00000270623,
RNU6-1231P, CCDC172, DOCK1, MGMT, OR51E2, OR51C1, CAVIN3, LOC124902629, ENSG00000289919, ENSG00000286959, KCNC1, LDLRAD3, MDK, ENSG00000254786, VWCE, ENSG00000289259, PTPRCAP, RNF121, XNDC1N-ZNF705EP-ALG1L9P, PICALM, RPL23AP62, DRD2, ENSG00000274197, PRMT8, AC092745.5,
RNU6-318P, WBP11, C12orf60, RECQL, GOLT1B, ENSG00000278969, KRT73, MMP19, AC108721.1, DPY19L2, SNRPF, SNRPF-DT, ENSG00000257920, TESC, RAB35, RAB35-AS1, EP400P1, ENSG00000276958, AL353648.1, SERTM1, AL159156.1, SLITRK1, LAMP1, TRAJ61, PPP1R3E,
REC8, ENSG00000259155, ABHD12B, ENSG00000289424, ENSG00000258802, PLEKHG3, AL359232.1, PSEN1, SERPINA11, ATG2B, GSKIP, ENSG00000257341, LCIIAR, RN7SL469P, ENSG00000259250, CA12, SPG21, KLHL25, ENSG00000258647, NPW, AC012676.3, AC027277.2, ENSG00000274730, TNRC6A, LONP2,
E2F4, WWP2, AC106729.1, LINC02188, OR1R1, MIR6864, AURKB, RANGRF, SNHG29, ENSG00000277108, SMCR8, TOP3A, LOC124900393, ENSG00000266190, SLFN13, ENSG00000267312, RNF126P1, ENSG00000279069, SRSF1, ENSG00000266086, BCAS3, ENSG00000285947, PRR29-AS1, KPNA2, ENSG00000288605,
CETN1, LINC01255, ANKRD29, RPL17-C18orf32, RPL17, SNORD58B, SCARNA17, ENSG00000252139, STK11, ONECUT3, STXBP2, AC008763.1, ECSIT, ENSG00000289985, TEKTL1, AC005785.1, ENSG00000279198, UNC13A, KCNN1, ENSG00000278875, SIRT2, NFKBIB, AC011462.2, ENSG00000243167, PINLYP,
SIX5, SYMPK, AC010519.1, AC008735.2, ZNF329, ENSG00000267858, MRPL33, LINC01816, USP39, MRPS5, SNRNP200, AFF3, AC092667.1, NUP35, WNT10A, NEU2, BOK, LOC105373974, AL109976.1, NKX2-4, LOC105372558, KIF3B, ENSG00000287850, MANBAL, MYBL2,
KCNS1, RAE1, RPS21-DT, AL357033.1, TNFRSF6B, SNORA80A, OLIG1, AP001062.1, KRTAP10-9, GAB4, PI4KAP1, UFD1-AS1, C22orf39, DGCR8, IGLVVII-41-1, DERL3, TBC1D10A, PDXP, ENSG00000231711, ENSG00000236867, RAD18, HIGD1A, ENSG00000280571, ANO10, PRSS46P,
LOC124909396, CD200, ADPRH, ENSG00000272967, WDR5B-DT, MYLK, PODXL2, ENSG00000285600, KBTBD12, XRN1, MFN1, ABCF3, LINC02028, AC233280.1, AC079140.6, GRPEL1, CDS1, ATOH1, GLRB, SPCS3, SPCS3-AS1, ENSG00000289149, ENSG00000248216, LOC124900976, ARRDC3-AS1,
ARRDC3, KIF20A, ENSG00000274721, ENSG00000277968, AC091887.1, ENSG00000288799, MIR5003, ENSG00000270706, ZFP2, GMDS, PXDC1, AL355336.1, SNRNP48, HFE, MIR4641, ENSG00000287294, RPS12, ENSG00000287413, ENSG00000236703, COX19, ENSG00000224079, AP5Z1, ZNF12, LOC105375148, COXFA4,
AC007029.1, ENSG00000289109, ENSG00000288962, AC018637.1, ENSG00000290065, ENSG00000227080, ENSG00000273720, CCT6A, AC073349.5, RABGEF1P1, CLDN3, UPK3B, MCM7, AP4M1, CAV2, CAV2-DT, LSM8, TMEM209, FABP5P3, AC006003.1, LOC105379327, MIR3622B, MIR3622A, ENSG00000289921, ENSG00000253553,
TSPYL5, VPS13B, VPS13B-DT, RNF139, RNF139-DT, KCNQ3, ENSG00000280326, ENSG00000264668, MTAP, ENSG00000264545, KLF9, LOC101927575, FBP1, ENSG00000238143, GGTA1, ZBTB26, EXOSC2, ADAMTSL2, ZMYND19, ENSG00000233247, MAOA, ENSG00000286181, ENSG00000290184, MIR6894, SMC1A,
RIBC1, YIPF6, ENSG00000289038, STARD8, TAF9B, AMOT, CHCHD2P1, AL645608.1, LOC124900452, ENSG00000270282, PIK3CD-AS2, ENSG00000278852, CASP9, IGSF21, MRTO4, EMC1, MICOS10-DT, ENSG00000270136, PTAFR, SNHG3, PEF1, ENSG00000235790, AC114488.3, TESK2, ENSG00000288208,
CYP4A27P, MTND1P34, TTC39A-AS1, SCP2, MAGOH, MAGOH-DT, SRSF11, TRMT13, SASS6, DBT, ENSG00000230287, SLC25A24, AL359258.2, ENSG00000280186, RNVU1-21, MIR5087, APCS, DEDD, PCP4L1, CFAP126, ENSG00000288670, NOS1AP, BRINP3-DT, UBE2T, GPR137B,
ENSG00000286747, ENSG00000278982, AL358780.1, ARMC3, ODAD2, RNU6ATAC11P, ZNF239, DRGX, CISD1, SLC16A9, LRMDA, AL603756.1, SLC16A12-AS1, SLC16A12, HELLS, ALDH18A1, MARVELD1, CFAP43, MIR4482, ENSG00000258114, LINC02930, AL450307.1, BET1L, PIDD1, TRIM68,
LOC101927825, INSC, PTPMT1, OR4D7P, MRPL49, FAU, PC, MIR6860, LINC02953, NEU3, PANX1, NCAM1-AS2, TRIM29, ENSG00000287698, CCND2, ENSG00000285901, AKAP3, ENSG00000255639, AC092745.1, SMIM10L1, AC134349.1, DDN-AS1, RHEBL1, TFCP2, HOXC9,
LINC02381, HNRNPA1P70, AC073655.3, TRAFD1, TBX3-AS1, UNC119B, ENSG00000256810, SOHLH2, ENSG00000276089, ENSG00000273784, ENSG00000280734, POGLUT2, BIVM-ERCC5, AL162497.1, TEX29, PIP4P1, AL133485.3, RDH11, KCNK13, ENSG00000240914, MIR136, ENSG00000258399, MIR432, EMC4, KNL1,
SLC28A2-AS1, AC051619.11, USP8, GTF2A2, BNIP2, TLN2, SNX22, RASL12, MIR629, HCN4, RPL13P4, AP3S2, FES, ALDH1A3, AXIN1, TPSG1, UQCC4, AL031600.3, SNORD60, ENSG00000281010, AC106820.4, RRN3P1, ENSG00000288656, ENSG00000289755, ENSG00000289756,
DOC2A, ZNF688, AC002310.2, ENSG00000261439, AC009107.1, ESRP2, COG4, SF3B3, LOC101928392, ENSG00000289423, ZCCHC14-DT, AC135782.2, RNU6-430P, MINK1, ENSG00000288748, ENSG00000288929, MAP2K4, RPL21P122, AC115989.1, SUZ12, RPL18AP12, CACNB1, CDK12, WHSC1L2P, LSM12,
RN7SL258P, GPATCH8, DBF4B, IGF2BP1, AC005856.1, CCDC47, ENSG00000266473, CPSF4L, OTOP3, RNF157, CANT1, LMTK1, YES1, AP000894.4, IMPACT, EPG5, DYM-AS1, RTTN, MEX3D, AC012615.4, ABHD17A, BTBD2, HSD11B1L, FBN3, MUC16,
ENSG00000196605, ZNF653, ENSG00000267477, ZSWIM4, CIB3, AC008764.5, AC020913.3, SNORA68, ZNF66, SLC25A1P5, ZNF599, ZNF792, TBCB, AC011455.6, RPS16, SHKBP1, CYP2S1, XRCC1, L34079.3, ZNF235, CARD8, LINC01530, ZNF615, IL11, MIR4754,
UBE2M, ADI1, ENSG00000223734, EMILIN1, SLC5A6, PKDCC, EML4, EML4-AS1, CIMIP6, AC012368.1, PAIP2B, C2orf68, ENSG00000235734, MIR4266, HTR5BP, ARHGEF4-AS1, PDK1, ACADL, PECR, TMEM169, SMARCAL1, ENSG00000235042, MIR4777, ECEL1, HJURP,
ENSG00000289556, NRSN2, AL356414.1, ENSG00000273998, RNA5SP528, DYNLRB1, YWHAB, AL008725.1, PELATON, AL365229.1, RPS21, ENSG00000279167, ENSG00000279390, MIS18A-AS1, COL18A1-AS2, YPEL1, IGLVIV-65, ENSG00000278655, GGT5, PVALB, PDXP-DT, SMDT1, SERHL2, Z85994.1, TTC38,
BRD1, MAPK11, CHL1, PRRT3, OXSM, RNU6-1301P, UBA7, CFAP20DC, ENSG00000243295, LNP1, LINC00636, WDR5B, SEC22A, RNU1-100P, TRPC1, AC072028.1, RNU6-720P, MBNL1-AS1, RNA5SP146, LINC01972, LINC01968, MRFAP1, RNA5SP152, ISYNA1P1, HNRNPD,
ENSG00000272677, SLC10A7, ENSG00000288998, SPATA4, RNA5SP174, DAP, DAP-DT, AC022447.6, ADAMTS12, NIM1K, EMB, MOCS2, MOCS2-DT, PDZPH1P, PITX1-AS1, AC011373.1, SLC6A7, SMIM23, SH3PXD2B, LMAN2, AL031123.2, ENSG00000285219, AL133268.2, ZSCAN16, AL358933.1,
ZSCAN16-AS1, MAS1L, HLA-J, TRIM40, BTBD9, TREML2, MRPS18A, PTP4A1, AL135905.1, LOC128125822, RTN4IP1, QRSL1, ARHGAP18, LOC100129554, PCMT1, LOC124901457, PACRG, PRKN, ZNF890P, GLCCI1, VWDE, LOC101927609, ENSG00000283321, MACC1-OT1, SNHG15,
ENSG00000275875, VGF, HBP1, DNAJB9, THAP5, ANKRD7, ING3, POT1, ENSG00000224897, TNPO3, TPI1P2, CLEC2L, HIPK2, DENND11, TRBV7-3, AC005486.1, WDR86, WDR86-AS1, TDRP, MCPH1, MCPH1-DT, LOXL2, GOLGA7, SNTB1, ENSG00000272502,
NUDT2, KIF24, GRHPR, ENSG00000230161, PAPPA, ENSG00000287782, FUBP3, ENSG00000288841, RNU6ATAC, GYG2, CNKSR2, LOC124905258, SLC16A2, PBDC1, TEX13A, HPRT1, NSDHL, CETN2, TMEM187, FAM50A, ENSG00000230415, AC243961.1, ENSG00000289402, RCAN3AS, MED18,
RAB42, NKAIN1, AK2, LINC02777, ITGB3BP, EFCAB7, ST6GALNAC3, MIR137HG, ELAPOR1, GSTM2, STRIP1, CTTNBP2NL, ATP1A1-AS1, POLR3C, RNF115, USP21, AL590714.1, HSPA6, GORAB, GORAB-AS1, AL096803.4, ANGEL2, NVL, GUK1, ACTN2,
AL596094.1, PTER, ZNF33B, LOC105378268, SPOCK2, ZNF503-AS2, CWF19L1, CALHM1, LINC02674, DMBT1L1, TRIM66, RPL27A, NUCB2, PAX6, MIR4487, TIMM10, LOC101927495, RAD9A, ENSG00000278859, SLC36A4, AP003501.1, TMEM45B, ADAMTS15, B4GALNT3, ENO2,
IQSEC3P2, ENSG00000247903, ENSG00000274817, ENSG00000277129, MYO1A, POC1B-GALNT4, LINC02391, RPH3A, OAS3, GCN1, SNRNP35, RPL27P12, ENSG00000279121, LINC00939, TMEM132D, ENSG00000279650, RNU2-7P, ENSG00000214823, KBTBD7, ESD, ENSG00000250299, PCCA, ENSG00000274605, ENSG00000230474, TRAV12-3,
CMTM5, EAPP, PRORP, ENSG00000258790, AL355076.2, ENSG00000205579, KCNK10, HHIPL1, IGHV3-65, ICE2, RORA-AS1, ENSG00000259461, ZSCAN2, CERS3, ENSG00000226942, FBXL16, AL031710.2, ENSG00000279520, IL32, COQ7, COQ7-DT, ENSG00000260714, SLC7A5P1, ENSG00000288632, QPRT,
ENSG00000260219, KAT8, AC135050.5, AC026471.3, ADAT1, DYNLRB2, ENSG00000259867, ENSG00000268804, ZFPM1, SNAI3, LINC00304, CMPK1P2, ENSG00000263300, MED9, DRG2, SLC47A1P1, AC002094.4, MIR451B, MIR451A, ATAD5, ENSG00000277511, AC243654.3, ENSG00000288909, TMUB2, HEXIM2-AS2,
ENSG00000291018, SKAP1, AC091133.3, ENSG00000250282, UNK, MIR4738, ENSG00000267676, ENSG00000213128, LOC105372180, AC011498.1, ENSG00000275234, KANK3, RPL10P15, BRME1, CC2D1A, RFX1, AC022098.4, ENSG00000289333, ENSG00000289330, ZNF101, ZNF93, ENSG00000277013, ENSG00000289539, ENSG00000269303, ZNF146,
ZNF382, ENSG00000268510, CYP2T3P, ATP1A3, ENSG00000285505, AKT1S1, MYH14, NR1H2, ZNF350, ZNF71, ZSCAN18, KIDINS220, ENSG00000278908, YIPF4, GMCL1, RNU6-105P, AC073263.1, ANAPC1P5, IL36RN, LINC01087, LOC100859919, ZEB2-AS1, AC079790.1, LNPK, DNAJC10,
ITGAV, LOC124908064, MLPH, ENSG00000289261, LINC01433, SNRPB2, AL034428.1, ITCH, ENSG00000289720, MMP24, LBP, LOC112268270, CBR1, ENSG00000289001, KRTAP12-5P, ENSG00000290931, ENSG00000229492, ZDHHC8, ZNF74, MED15, THAP7, THAP7-AS1, ENSG00000284130, DDT, ENSG00000290199,
RAC2, ENSG00000272834, MIR4763, MIRLET7B, ZBED4, AC000050.1, VHL, RPL31P19, ZNF385D, LZTFL1, LRRC2-AS1, TASOR, ENSG00000234629, LINC00879, FSTL1, STXBP5L, ENSG00000241439, SEC61A1, GP9, AC092958.4, ENSG00000251148, DOK7, SLIT2, SCFD2, KDR,
AC092596.1, CXCL5, NKX6-1, TBCK, AIMP1, UGT8, QRFPR, ENSG00000251345, WDR17, TPPP, ENSG00000289088, UGT3A1, COX7C, TMEM161B, TMEM161B-DT, WDR36, AC008572.1, COMMD10, ENSG00000271918, EPIST, RN7SL68P, TCOF1, HAVCR2, MED7, LINC01411,
ENSG00000271361, ENSG00000288612, MIR5689, MAK, ENSG00000262400, ZSCAN26, ENSG00000276302, MRPS10, PPP2R5D, PPP2R5D-DT, ENSG00000245261, TMEM63B, MRPL14, CYP39A1, SLC25A27, KIAA1586, ENSG00000219700, ENSG00000276680, STXBP5, TFB1M, ENSG00000225981, AC006483.2, AC004080.17, SPDYE1, LINC02848,
AC092634.4, LAT2, POM121C, SVOPL, TBXAS1, ENSG00000278998, RBM33, RBM33-DT, AC009403.2, USP17L2, NAT1, FGF17, PBK, LOC100130612, PRDM14, AC068189.1, ENSG00000281641, ENSG00000261220, AC083841.2, HSF1, BOP1, RPL7P33, DCTN3, ZCCHC7, LOC105376034,
FSD1L, ENSG00000259953, STRBP, ADGRD2, MYMK, CLIC3, CLTRN, ENSG00000285602, CA5BP1, UXT, UXT-AS1, ZDHHC15, CENPI, ENSG00000235189, MAP7D3, KLHL17, PEX10, AL513320.1, RNU6-1265P, ENSG00000237301, SH2D5, AL663074.1, EPHB2, NUDC, PPIE,
GPX7, TMEM59, USP24, TACSTD2, LRRIQ3, FPGT, FPGT-TNNI3K, ENSG00000288543, ENSG00000228175, TLCD4-RWDD3, AMPD2, LOC105378895, CD101, AC241644.3, NBPF11, AC239804.1, NBPF9, PRPF3, GPATCH4, AL592295.4, AL592295.5, TADA1, SLC19A2, Z99572.1, LINC01657,
LOC105371672, CAMSAP2, PKP1, AC119427.1, LOC100420423, SERTAD4, PROX1, LOC124900421, ENSG00000242147, ENSG00000289395, RPP38, RPP38-DT, AL390866.1, MIR7152, USP54, AC073389.1, AC010997.2, BTAF1, PSD, ENSG00000279796, CUZD1, AL731571.1, NAP1L4, OR56B4, NAV2-AS4,
KCNA4, ENSG00000241228, ALX4, ENSG00000254427, ZNF408, ARHGAP1, AC090559.2, RN7SL259P, MARK2, AP006287.2, RHOD, PPP6R3, MIR548AL, USP35, KCTD21, HIKESHI, AMOTL1, SIDT2, JHY, FERRY3, RAD51AP1, ING4, AC125494.1, ZNF384, ENSG00000289303,
DEFB109F, FAM86FP, PTPRO, LMO3, NCKAP5L, BCDIN3D-AS1, TMT1A, ENSG00000289695, CDK2, PMEL, AC025162.1, IKZF4, CS, ENSG00000257303, AC025262.4, LINC00485, AC084364.3, TTC41P, ENSG00000213137, RSRC2, KNTC1, FZD10, FZD10-AS1, ENSG00000228797, ENSG00000273167,
UBL3, CCDC169, CCDC169-SOHLH2, ENSG00000186047, ENSG00000290577, SUPT16H, LOC107984643, PSMB5, DHRS2, GMPR2, NEDD8, NEDD8-MDP1, MDGA2, LOC124903317, RAD51B, LINC02289, PPP4R4, DYNC1H1, MIR4710, IGHE, ENSG00000274099, AC051619.8, ENSG00000259238, SCAPER, CTXND1,
ENSG00000259570, LETR1, TTC23-AS1, ARHGDIG, TRAP1, MIR193BHG, SMG1P1, RRN3P3, ENSG00000291060, HS3ST4, NFATC2IP, CYLD, MIR3181, CFAP263, CA7, CENPT, ZFP1, GCSH, ENSG00000260643, ENSG00000284512, LINC00917, CDT1, LOC105371430, ENSG00000263345, RN7SL33P,
ALOX15, DERL2, MIS12, NLRP1, RNASEK-C17orf49, MYOCD, SLC47A1, AC069366.2, NLK, LOC105371734, ENSG00000278860, SLFN11, PSMB3, ETV4, ASB16-AS1, OSBPL7, VMP1, PTRH2, ENSG00000271919, NOTUM, LRRC45, AC132872.2, TMEM200C, LOC121725015, AP001021.3,
DSC1, LINC01901, SKA1, AC009716.1, UHRF1, ZNF136, SYCE2, MIR5695, FARSA, KXD1, CILP2, ZNF431, ENSG00000268823, AC092329.4, ZNF681, HAUS5, HAUS5-DT, APLP1, MEIS3, CARD8-AS1, ZNF320, ZNF816, ZNF816-ZNF321P, ZNF524, ZNF773,
ENSG00000229816, DHX57, MORN2, NRXN1, GPR75, PUS10, PEX13, MIR4436A, IGKC, RAB6C, RAB6C-AS1, DYNC1I2, ENSG00000225205, HOXD9, CYCTP, INO80D, ARPC2, IHH, ENSG00000232789, GPR55, AC016999.1, DTYMK, RNU6-115P, ENSG00000286270, XPOTP1,
MAP1LC3A, AP001437.1, ENSG00000227406, LINC01665, ENSG00000232305, MYH9-DT, TXN2, MIR658, TADA3, ARPC4, ARPC4-TTLL3, AC022001.2, GASK1A, ZNF852, GPR62, PPM1M, ENSG00000270562, MIR4795, RPS18P6, IFT57, RMP64, NEPRO-AS1, ESYT3, COPB2-DT, PLSCR4,
MBNL1, AC092941.1, AC092941.2, TFRC, ENSG00000251535, JAKMIP1, WFS1, MRFAP1L1, AC105345.1, RAB28, ENSG00000287037, NAP1L5, CXXC4, ENSG00000286147, PLRG1, GPM6A, DNAH5, NUP155, LINC02997, ENSG00000248884, ANKRA2, UTP15, ADGRV1, ENSG00000251348, EFNA5,
RAD50, REEP2, MATR3, SPATA24, ENSG00000250692, PCDHGA3, UIMC1, ENSG00000270504, FAM217A, TEX56P, SLC35B3, STMND1, H1-2, LOC105374988, ZSCAN9, ENSG00000286819, Z98745.2, SAYSD1, RNA5SP207, PLA2G7, ELOVL4, LOC124901351, ENSG00000220370, NKAIN2, ENSG00000287092,
ENSG00000289830, ENSG00000231654, AC005082.1, GHRHR, AC004869.2, TMEM248, TBL2, PCOLCE, ACTL6B, AP1S1, ENSG00000235945, ENSG00000284617, LINC02949, AC069185.1, AC037459.3, ENSG00000279302, UBXN8, ENSG00000229211, ENSG00000271938, ENSG00000254131, ENSG00000213881, TRIQK, CIBAR1-DT, CIBAR1, EXT1,
TNFRSF11B, TBC1D31, ZC3H3, AC067930.8, AC105219.2, AL512604.3, EBLN3P, LOC124906869, ENSG00000289159, PHF2, BARX1, TRIM32, RPL12, EDF1, ENSG00000185960, USP11, TIMP1, WDR13, MAGEE2, RTL4, MTM1, ENSG00000225880, LINC01128, ENSG00000230021, PLA2G2E,
LINC00339, ENSG00000289694, LINC01635, ZSCAN20, EXO5, ENSG00000238287, HPDL, GNG12, DIRAS3, LRRC40, SELENOF, DNTTIP2, ABCD3, AC118469.2, PALMD, SARS1, UBE2Q1, AL353807.2, RHBG, ENSG00000289593, RGS5-AS1, ENSG00000225487, LOC124904478, LMOD1, CYB5R1,
PACC1, ENSG00000213028, FAM89A, TFB2M, CNST, GTPBP4, AL359878.1, RPL26P28, ENSG00000205488, LOC105376440, EIF4BP2, ENKUR, THNSL1, GPR158, LOC124906892, AC067751.1, CFAP70, AC010997.3, AL391704.2, ENSG00000235677, POLL, DPCD, SMNDC1, PAOX, AC136475.3,
AC136475.5, CARS1, AC108448.3, MIR4687, TRIM34, ZNF215, AC087280.2, CYB5R2, NELL1, AGBL2, RNU6-1306P, ATG2A, AP000769.2, ENSG00000255517, RBM14, RBM14-RBM4, RPS6KB2, POLD3, NARS2, RAB38, ENSG00000256035, ENSG00000254987, TP53AIP1, ST14, ENSG00000203648,
ENSG00000256937, MGST1, AC022509.3, PKP2, SYT10, ATF1, HOXC8, RPS4XP15, ENSG00000289949, SLC8B1, ENSG00000257935, TAOK3, ENSG00000279817, LINC00408, AL627232.1, ENSG00000233460, ENSG00000292285, ARHGEF7-AS2, ENSG00000259144, HNRNPC, SALL2, ENSG00000288931, RPS27AP4, PPP2R3C, ENSG00000258503,
CHURC1-FNTB, CHURC1, EXD2, AL157996.2, FOS, BATF, TTC8, AL135818.3, RN7SKP92, AHNAK2, CLBA1, IGHV1OR15-9, SCG5-AS1, NANOGP8, JMJD7-PLA2G4B, JMJD7, AC020659.2, WDR76, ENSG00000260170, KBTBD13, ISLR, MPI, AC105020.6, ENSG00000277782, ENSG00000259308,
AC091544.4, JMJD8, AC009041.1, PTX4, RMI2, AC092132.1, ENSG00000247735, AC106782.5, ENSG00000259725, PHAF1, AC020978.4, HYDIN, MPHOSPH6, ENSG00000261029, AC026469.1, ENSG00000235361, TLCD2, SLC52A1, RNF222, TVP23C, TVP23C-CDRT4, ENSG00000227078, ENSG00000227543, RHOT1, LNCMB1,
ENSG00000280033, ENSG00000264655, ATP6V0A1, GOSR2, ENSG00000261886, ENSG00000262633, ARHGAP27P1-BPTFP1-KPNA2P3, AC100791.2, PVALEF, MIR4740, AC124283.1, ARHGAP28, ENSG00000266441, AP001094.2, AP000864.1, ENSG00000288939, AC027449.1, CHST9, ASXL3, ENSG00000267642, AC011815.2, LOC101927857, GRP, AC015819.1, ADNP2,
GNA15-DT, ENSG00000289254, STAP2, FUT6, ENSG00000213297, ZNF625, TRMT1, C19orf53, ANO8, BST2, BISPR, PBX4, ENSG00000269107, ENSG00000283201, KCTD15, HAMP, ZNF850, ZNF850-DT, ZNF571, MAP4K1, EIF3K, ENSG00000252200, FGF21, PLEKHA4, MIR4324,
GARIN5A, EMC10, ZNF610, LILRA6, ZNF264, ALKAL2, RNASEH1, RNASEH1-DT, ENSG00000286905, RPS7, LOC124907726, ALLC, SRSF7, CFAP36, ST6GALNAC2P1, POLR1A, PTCD3, IGKV5-2, GCC2, MTLN, SCTR, LINC01124, PLEKHA3, AC080075.1, RNF25,
STK36, PDE6D, UGT1A9, ASB18, CAPN10-DT, SNED1, RNA5SP532, CTNNBL1, CHD6, ZNF334, ENSG00000278181, LINC01697, RWDD2B, AP000697.1, ENSG00000236325, CDC45, ENSG00000276427, IGLVV-58, LOC124905092, SRRD, XBP1, Z93930.2, ZMAT5, CASTOR1, Z82244.2,
RASD2, SACK1F, EFCAB6, EFCAB6-DT, PARVG, ENSG00000289044, AC112211.1, SUSD5, ENSG00000232354, AC099782.2, CSPG5, MST1R, AC105935.1, TUSC2, SAMMSON, DUX4L26, RPL23AP49, RPS10P4, CD86, ACAD9, DBR1, COPB2, TERC, Telomerase-vert, ATP13A4,
ZDHHC1P1, ABCA11P, PCGF3-AS2, C9orf78P2, FIP1L1, ENSG00000282278, AASDH, ENSG00000269921, ENSG00000278589, TRPC3, POU4F2, ENSG00000248571, RPSAP70, ADAMTS16, ADAMTS16-DT, CDH6, UGT3A2, EGFLAM, FGF10, ERBIN, CDK7, CETN3, CETN3-AS1, AC026780.1, ENSG00000250244,
AC005355.1, DELE1, PCYOX1L, ENSG00000289970, MIR6499, NIPAL4, ENSG00000285868, THG1L, H2BC5, ENSG00000289117, AL031118.1, SKIC2, NELFE, ATF6B, NOTCH4, FANCE, PNPLA1, AL109615.4, GABRR1, ENSG00000289020, RNU6-957P, HS3ST5, IFNGR1, FBXO30, EPM2A-DT,
AL445123.2, THBS2, AHR, LOC100421336, TBX20, ENSG00000289335, CCT6P1, CCT6A2P, TYW1B, NSUN5, RNA5SP234, TMEM130, UBN2, KRABD3, CLN8-AS1, ENSG00000250316, AC084024.3, LINC00293, MTCYBP20, MTND6P20, ENSG00000279881, TGS1, TMEM68, ENSG00000253784, NECAB1,
ERICH5, SLC16A14P1, SACK1A, ENSG00000253258, LOC124900269, RN7SKP175, ENSG00000229207, FANCG, ENSG00000227852, SPAG8, MELK, PRKACG, TRPM6, LINC03062, ENSG00000204352, ENSG00000290685, LINC02603, SLC35D2, TNFSF8, MIR181A2HG, DOLPP1, AL592211.2, MT-ND3, MT-ND4, MT-CO3,
MT-TG, MT-TR, MT-ND4L, MID1, AC079171.1, GPM6B, MIR1587, ENSG00000289570, OGT, GPRASP3, FUNDC2, MMEL1, AL359881.3, MIIP, ENSG00000236500, ENSG00000235912, HPCAL4, FAAH, FOXD3, FOXD3-AS1, COL24A1, ENSG00000241318, SEC22B, AL391335.1, AL589765.2,
AL589765.5, LCE4A, RPS27, RAB25, ASTN1, SWT1, TRMT1L, MAPKAPK2, HSD11B1, TAF1A, TAF1A-AS1, ZNF678, LOC105373289, PCNX2, ENSG00000251508, AKR1E2, ENSG00000289239, ENSG00000283000, TIMM23B-AGAP6, TIMM23B, PARG, RNA5SP321, TMEM254, ENSG00000230091, NRG3,
AL096706.1, ENSG00000278333, CYP26C1, ENSG00000226425, ARMH3, ENSG00000228261, ENSG00000289954, ENSG00000228485, PHRF1, MRGPRE, LOC283299, STK33, ENSG00000213697, ENSG00000254871, DDB2, GRM5P1, ENSG00000213592, CYB561A3, ZDHHC24, CTSF, GAL, PLEKHB1, ACAT1, PPP2R1B, FXYD6,
HMBS, MIR6756, CRTAM, CLMP, ENSG00000257271, LINC02730, LINC02714, ITFG2, ENSG00000285238, ENSG00000256171, ENSG00000255734, H4C16, ENSG00000258120, CALCOCO1, ENSG00000273046, ENSG00000250432, PPP1R1A, ARHGEF25, GIHCG, ENSG00000255780, HELB, AC136188.1, ENSG00000258077, PLEKHG7, SLC9A7P1,
ENSG00000225185, SLC5A8, AC079851.1, ENSG00000256262, OAS1, AC068790.4, GALNT9, ENSG00000255916, SHISA2, ENSG00000122043, TNFSF11, BORA, MZT1, DIS3, PIBF1, LINC00351, GPC5, ENSG00000285448, NALCN, TRAJ5, LOC105370409, RIPK3, NYNRIN, DPF3, CEP128,
ENSG00000279286, MIR4506, CEP170B, AC090696.1, AC090518.1, FAM81A, BBS4, HIGD2B, AC021739.2, MIR9-3HG, WDR93, PEX11A, ENSG00000280062, ENSG00000262959, AC108134.2, AC004494.1, NLRC3, RPS15A, ENSG00000250982, ITGAL, LOC388282, ZNF19, CRISPLD2, CHMP1A, SPATA33,
OR1E1, ACAP1, LOC124903916, NTN1, NEK4P2, LOC100533653, SPAG5, AC011840.3, ENSG00000279431, ENSG00000264174, CAVIN1, EFTUD2, DNAAF19, AC103702.1, MSI2-AS1, WFDC21P, MIR6080, COG1, NPTX1, NPB, CENPX, CCDC57, AC132872.1, LOC101927511, HAUS1,
CNDP1, CACTIN-AS1, FCER2, RAB11B, RAB11B-AS1, ZNF562, ANGPTL8, AC008686.1, DDX39A, ENSG00000267609, NIBAN3, ZNF724, GPI, ZNF793, ACTN4, SERTAD3-AS1, ZNF224, SNRPD2, NOP53, SLC17A7, AC011473.3, HAS1, NDUFA3, OSCAR, MIR6805

Transcription factor: CTCF (CCCTC-binding factor)
